Organism: Homo sapiens
Source: Alliance of Genome Resources disease annotations
Evidence codes: IAGP association of genotype and phenotype

Associated genes (1):
- PDGFRB (platelet derived growth factor receptor beta): implicated, IAGP

Disease: infantile myofibromatosis 1
An infantile myofibromatosis that has material basis in heterozygous mutation in the PDGFRB gene on chromosome 5q32.
Identifier: DOID:0070666
Synonyms: IMF1
Parent terms: is a autosomal dominant disease; is a infantile myofibromatosis
